Organism: Saccharomyces cerevisiae S288C
Source: Gene Ontology annotations
Aspect: biological process
Evidence codes: IBA biological aspect of ancestor; IDA direct assay; IEA electronic annotation; IGI genetic interaction; IMP mutant phenotype; IPI physical interaction; NAS non-traceable author statement

Genes annotated directly (24):
- RAD17 (Rad17p): involved in, IDA PMID:12604797; IMP PMID:9564050; IEA; IBA
- GLC7 (type 1 serine/threonine-protein phosphatase catalytic subunit GLC7): involved in, IMP PMID:19884341
- CHK1 (serine/threonine protein kinase CHK1): involved in, IMP PMID:10660074; IDA PMID:11390356
- LCD1 (Lcd1p): involved in, IMP PMID:11060031; IEA
- DDC1 (Ddc1p): involved in, IDA PMID:12604797; IEA
- RFC3 (replication factor C subunit 3): involved in, NAS PMID:12604797
- TSA1 (thioredoxin peroxidase TSA1): involved in, IGI with DUN1 PMID:19851444; IGI with RFX1 PMID:19851444; IGI with SML1 PMID:19851444; IGI with RAD53 PMID:19851444
- RAD24 (Rad24p): involved in, NAS PMID:12604797; IMP PMID:9564050; IEA
- HUG1 (Hug1p): involved in, IMP PMID:10490641
- RFC5 (replication factor C subunit 5): involved in, NAS PMID:12604797
- PIN4 (Pin4p): involved in, IGI with RAD53 PMID:15024067; IPI with RAD53 PMID:15024067
- DUN1 (serine/threonine protein kinase DUN1): involved in, IMP PMID:11904430; IBA
- BMH1 (14-3-3 family protein BMH1): involved in, IMP PMID:14704161; IEA
- MEC1 (protein kinase MEC1): involved in, IBA
- YPR015C (uncharacterized protein): involved in, IMP PMID:18617996
- DOT1 (histone methyltransferase DOT1): involved in, IGI with RAD9 PMID:17267293; IMP PMID:17267293; IEA; IBA
- TEL1 (DNA-binding protein kinase TEL1): involved in, IBA
- RFC4 (replication factor C subunit 4): involved in, NAS PMID:12604797
- RAD53 (serine/threonine/tyrosine protein kinase RAD53): involved in, IGI with CDC13 PMID:7926756; IGI with CDC8 PMID:7926756; IEA
- RFC2 (replication factor C subunit 2): involved in, NAS PMID:12604797
- BMH2 (14-3-3 family protein BMH2): involved in, IMP PMID:14704161; IEA
- MEC3 (Mec3p): involved in, IDA PMID:12604797; IMP PMID:9725831; IEA
- RAD9 (chromatin-binding protein RAD9): involved in, IMP PMID:9564050; IBA
- GCN2 (serine/threonine-protein kinase GCN2): involved in, IMP PMID:17890903; IEA

Complexes and other annotated entities (2):
- DNA replication factor C complex, RAD24 variant: involved in, NAS PMID:12604797
- Rad17-Mec3-Ddc1 checkpoint clamp complex: involved in, IDA PMID:12604797

Further genes annotated to more specific terms (20):
- MUS81 (Mus81p)
- DIA2 (DNA-binding SCF ubiquitin ligase subunit DIA2)
- FAR11 (Far11p)
- BRE1 (E3 ubiquitin-protein ligase BRE1)
- CDC7 (serine/threonine protein kinase CDC7)
- ESC2 (Esc2p)
- CDC34 (SCF E2 ubiquitin-protein ligase catalytic subunit CDC34)
- MMS4 (Mms4p)
- MRC1 (chromatin-modulating protein MRC1)
- POL2 (DNA polymerase epsilon catalytic subunit)
- RAD6 (E2 ubiquitin-conjugating protein RAD6)
- DPB11 (protein kinase activating protein DPB11)
- MRE11 (MRX complex nuclease subunit)
- SKP1 (SCF ubiquitin ligase subunit SKP1)
- SGS1 (ATP-dependent DNA helicase SGS1)
- CDC53 (cullin CDC53)
- DBF4 (protein serine/threonine kinase activating protein DBF4)
- CHL1 (DNA helicase)
- HRT1 (SCF ubiquitin ligase complex subunit HRT1)
- ELG1 (Elg1p)

GO term: DNA damage checkpoint signaling
A signal transduction process that contributes to a DNA damage checkpoint.
Identifier: GO:0000077
Synonyms: DNA damage checkpoint; signal transduction involved in DNA damage checkpoint
Parent terms: is a DNA integrity checkpoint signaling; is a signal transduction in response to DNA damage
Child terms with annotated genes: mitotic DNA damage checkpoint signaling (27)
